PROSTAGLANDIN A1
Homo sapiens, Probes & Drugs

Targets (4):
- NR4A2 (nuclear receptor subfamily 4 group A member 2): covalent; cellular pActivity 5.3
- SLCO2A1 (solute carrier organic anion transporter family member 2A1): cellular pActivity 6.54
- RORC (RAR related orphan receptor C): biochemical pActivity 5.05
- TRPA1 (transient receptor potential cation channel subfamily A member 1): biochemical pActivity 4.82
